Gene list: cis,trans-5'-Hydroxythalidomide
Species: Homo sapiens
Database: Harmonizome dataset HMDB Metabolites of Enzymes
Link: http://www.hmdb.ca/metabolites/HMDB13870
Set type: metabolite
Association: protein-metabolite associations by manual literature curation
Measurement: association by literature curation

Genes (11):
- CYP1A1 (cytochrome P450 family 1 subfamily A member 1)
- CYP1A2 (cytochrome P450 family 1 subfamily A member 2)
- CYP2C19 (cytochrome P450 family 2 subfamily C member 19)
- CYP2C9 (cytochrome P450 family 2 subfamily C member 9)
- CYP2E1 (cytochrome P450 family 2 subfamily E member 1)
- CYP3A5 (cytochrome P450 family 3 subfamily A member 5)
- FGFR2 (fibroblast growth factor receptor 2)
- NFKB1 (nuclear factor kappa B subunit 1)
- PTGS1 (prostaglandin-endoperoxide synthase 1)
- PTGS2 (prostaglandin-endoperoxide synthase 2)
- TNF (tumor necrosis factor)
